Organism: Homo sapiens
Source: Enrichr library Jensen DISEASES
Set type: genes associated with a disease
Resource: http://diseases.jensenlab.org/

Genes (15):
CSH1, CSH2, EPHA1, FLNB, FUCA2, GCM1, HSA-MIR-517-5P, HSA-MIR-520A-5P, HSDL1, LGALS1, LNPEP, PAPPA, PGF, PXDNL, SLC2A8

Gene list: Placental insufficiency
